Organism: Mus musculus
Source: Mouse Genome Informatics, Mammalian Phenotype annotations of single-gene genotypes
Further genes annotated only to more specific terms: 2403

Genes whose perturbation gives this phenotype (25):
- Nfil3 (nuclear factor, interleukin 3, regulated): Nfil3<tm1Pbro>/Nfil3<tm1Pbro> PMID:24442434
- Nfatc2ip (nuclear factor of activated T cells, cytoplasmic, calcineurin dependent 2 interacting protein): Nfatc2ip<tm1.1Glm>/Nfatc2ip<tm1.1Glm> PMID:20133688
- Crebbp (CREB binding protein): Crebbp<tm1Dli>/Crebbp<+> PMID:22198154
- Tnfsf12 (tumor necrosis factor (ligand) superfamily, member 12): Tnfsf12<tm1Ash>/Tnfsf12<tm1Ash> PMID:16325585
- Mmp9 (matrix metallopeptidase 9): Mmp9<tm1Tvu>/Mmp9<tm1Tvu> PMID:14764732
- Il2rg (interleukin 2 receptor, gamma chain): Il2rg<tm1Cgn>/Il2rg<tm1Cgn> PMID:7831294; Il2rg<tm1Cgn>/Y PMID:7831294
- Tnfaip8l2 (tumor necrosis factor, alpha-induced protein 8-like 2): Tnfaip8l2<tm1Yhcn>/Tnfaip8l2<tm1Yhcn> PMID:18455983
- Arhgap15 (Rho GTPase activating protein 15): Arhgap15<tm1Ehi>/Arhgap15<tm1Ehi> PMID:21551229
- Flt3l (FMS-like tyrosine kinase 3 ligand): Flt3l<tm1Imx>/Flt3l<tm1Imx> PMID:10828034
- Fas (Fas cell surface death receptor): Fas<lpr>/Fas<lpr> PMID:11971023
- Tnfsf13b (tumor necrosis factor (ligand) superfamily, member 13b): Tnfsf13b<tm1Cleg>/Tnfsf13b<tm1Cleg> PMID:11520463
- Lepr (leptin receptor): Lepr<db>/Lepr<db> PMID:16373670
- Asxl1 (ASXL transcriptional regulator 1): Asxl1<tm1.1Mjxu>/Asxl1<tm1.1Mjxu> PMID:24255920; Asxl1<tm1.1Mjxu>/Asxl1<+> PMID:24255920
- Egr1 (early growth response 1): Egr1<tm1Jmi>/Egr1<tm1Jmi> PMID:17420284
- Myb (Myb proto-oncogene, transcription factor): Myb<boo>/Myb<boo> PMID:20610815
- Runx1 (runt related transcription factor 1): Runx1<tm2.1Gss>/Runx1<tm2.1Gss> PMID:23823022
- Btk (Bruton agammaglobulinemia tyrosine kinase): Btk<vila>/Btk<vila>
- Ptprc (protein tyrosine phosphatase receptor type C): Ptprc<rain>/Ptprc<rain>
- Gimap5 (GTPase, IMAP family member 5): Gimap5<tm1Wlr>/Gimap5<tm1Wlr> PMID:18796632
- Il10 (interleukin 10): Il10<tm1Cgn>/Il10<tm1Cgn> PMID:8770874
- Abcg1 (ATP binding cassette subfamily G member 1): Abcg1<tm1Dgen>/Abcg1<tm1Dgen> PMID:18322240
- Jak3 (Janus kinase 3): Jak3<tm1Ljb>/Jak3<tm1Ljb> PMID:10419884; Jak3<tm1Ljb>/Jak3<+> PMID:10419884
- Cebpa (CCAAT/enhancer binding protein alpha): Cebpa<tm8.1Nerl>/Cebpa<tm8.1Nerl> PMID:18394553
- Ldha (lactate dehydrogenase A): Ldha<a-m1Neu>/Ldha<a-m1Neu> PMID:3595765
- Galc (galactosylceramidase): Galc<twi-5J>/Galc<twi-5J> PMID:23620143

Phenotype: abnormal leukocyte morphology
any structural anomaly of nucleated cells of the myeloid or lymphoid lineages, found in blood or other tissue
Identifier: MP:0008246
Synonyms: abnormal leucocyte morphology; abnormal WBC morphology
Parent terms: is a abnormal immune system cell morphology; is a abnormal hematopoietic cell morphology
Child terms with annotated genes: abnormal leukocyte cell number (2199); abnormal dendritic cell morphology (141); abnormal mononuclear cell morphology (1857); abnormal myeloid leukocyte morphology (1266)
